GO term: protein repair
Species: Xenopus tropicalis
Database: Gene Ontology annotations
Description: The process of restoring a protein to its original state after damage by such things as oxidation or spontaneous decomposition of residues.
Identifier: GO:0030091
Parent terms: is a protein metabolic process
Aspect: biological process
Evidence codes: IBA biological aspect of ancestor; IEA electronic annotation

Genes annotated directly (3):
- msrb2 (methionine sulfoxide reductase B2): acts upstream of or within, IEA
- msrb3 (methionine sulfoxide reductase B3): acts upstream of or within, IEA
- msrb1 (methionine sulfoxide reductase B1): involved in, IBA
